# epidermis

Organism: Drosophila melanogaster
Source: FlyBase phenotype annotations (phenotypic class, or the anatomical structure affected)

Tissue composed of epithelial cells. It secretes and underlies the cuticle.

Genes whose perturbation gives this phenotype (35):
- abd-A (abdominal A): abd-A<P10> PMID:2575516
- amx (almondex): amx<1> PMID:1913825; amx<1> PMID:7854313
- atx (abortex): atx<G1> (ventral) PMID:7854313
- Catsup (Catecholamines up): Catsup<11> (pharate adult stage) PMID:10471719
- crb (crumbs): crb<D88-2> PMID:28306104; crb<D88-9> PMID:28306104; crb<R7> PMID:28306104; 5 more
- DENR (Density regulated protein): DENR<KO> PMID:25043021
- E(spl)m8-HLH (Enhancer of split m8, helix-loop-helix): E(spl)m8-HLH<rv2> (somatic clone) PMID:6443124
- E2f1 (E2F transcription factor 1): E2f1<91> PMID:7601349
- Egfr (Epidermal growth factor receptor): Egfr<f1> PMID:1576953
- en (engrailed): en<57> (posterior, somatic clone) PMID:6441704; en<59> (posterior, somatic clone) PMID:6441704
- eve (even skipped): eve<unspecified> PMID:28306126
- fs(1)K10 (female sterile (1) K10): fs(1)K10<1> (ventral) PMID:7925025
- gsb (gooseberry): gsb<525> PMID:9247329
- heca (headcase): heca<43> PMID:8575315; heca<50> PMID:8575315; heca<97> PMID:8575315; 1 more
- hh (hedgehog): hh<21> PMID:1653906
- Jra (Jun-related antigen): Jra<IA109> (dorsal) PMID:7588072
- l(1)1PP22: l(1)1PP22<1> (germline clone, ventral) PMID:2499512
- N (Notch): N<55e11> PMID:9178258
- nej (nejire): nej<2> PMID:9326945; nej<1> PMID:9326945
- ph-d (polyhomeotic distal): ph-d<505> (cell autonomous, somatic clone) PMID:2328834
- pnr (pannier): pnr<VP8> (dorsal) PMID:8807299
- Psn (Presenilin): Psn<C1> PMID:10206646; Psn<C2> PMID:10206646
- shi (shibire): shi<1> PMID:9441691; shi<3> PMID:9441691
- shn (schnurri): shn<2> (dorsal) PMID:7789766
- spi (spitz): spi<IDB7> PMID:1644292; spi<GR883> PMID:1644292
- sqh (spaghetti squash): sqh<AX3>
- srw (shrew): srw<B2> (dorsal) PMID:1349523
- Stat92E (Signal-transducer and activator of transcription protein at 92E): Stat92E<HJ> PMID:8650180
- tld (tolloid): tld<B6> (dorsal) PMID:1349523
- trx (trithorax): trx<3> PMID:10224264
- tub (tube): tub<R5.6> PMID:8253071
- ush (u-shaped): ush<unspecified> (posterior); ush<unspecified> (anterior)
- wg (wingless): wg<en11> PMID:7649390
- yrt (yurt): yrt<75> (embryonic stage 13, germline clone) PMID:16950127
- zip (zipper): zip<mhc-c14> (dorsal) PMID:8422986; zip<1> (dorsal) PMID:8422986; zip<2> (dorsal) PMID:8422986; 7 more

Further genes annotated to more specific terms (297):
chic, fzr, salm, 14-3-3zeta, Cul3, CycA, spo, Ipk2, rib, POSH, WC1, form3, hid, wbl, jar, baz, ci, br, tor, Hr38, rho, AP-2alpha, EcR, Cse1, fzy,
dally, sdk, wek, Eip74EF, bark, mys, Nrx-IV, btsz, M6, fand, vari, osk, Act88F, Dsor1, nec, phyl, slpr, cri, mam, Su(dpp)YE31, 2L1296, Cdk1, ttk, scra, oc,
Oseg1, cact, cni, Nrg, abg, phtm, rhea, Delta, svp, chn, fcl, tyn, vvl, btd, RasGAP1, Gug, dib, hep, spdo, cora, Tsc1, put, fu, Sec61alpha, nanos,
Med, drm, sll, grh, pav, Rab11, ck, hth, UC119, gro, Pdk1, Sar1, lilli, CG32121, ptc, D, barr, lwr, Cka, zen, ena, Pkn, Sec24CD, CtBP, dx,
Nmt, pip, bnb, Rala, how, sad, dpp, Abl, mmy, wrm1, sca, bora, Frl, Pi3K92E, Cyp303a1, upd2, neur, udt, msi, ACC, sina, esg, pros, Exo84, smo,
Cyp4g1, sgg, lmgA, Dark, Rho1, spen, ct, mbl, cbt, sno, brat, thr, seq, Gp93, ftz-f1, dsh, tll, Ser, ftz, apt, Cont, p120ctn, krz, gsb-n, FER,
shot, puc, Syx1A, dsl, Sec23, Girdin, boss, Dok, cta, insv, run, cnc, Mbs, CycE, dlg1, aurA, Mad, ems, aop, kkv, pnt, cos, jub, aos, l(2)gl,
scw, l(1)3PP4, csw, Myd88, sfl, stmA, neb, Ubx, shd, Ino80, mbc, ea, cv-c, edl, pygo, Su(H), AP-1mu, sv, shg, brk, ham, MED31, Sox15, daeh, y,
TwdlL, ebi, gkt, dap, tkv, scrib, CSN5, Src42A, Raf, qsm, S, Prosbeta6, AMPKalpha, ndl, Psc, Pvf1, sdt, vri, tum, pll, 2L1281, bsk, HDAC1, exd, LamC,
Prosbeta2, sax, Galphao, Sec15, Shark, arm, ato, lin, corto, Su(Tpl), 5-HT2A, CSN4, Tb, temp, sog, Nct, Inx2, Tsp, dia, l(2)gd1, bowl, numb, otp, fliI, tamo,
ed, ripp, stg, pyd, sro, Arpc1, mir-9a, scb, Cirl, byn, H, fz, Swip-1, bib, osy, cno, Gdi, tws, dl, Myb, Osi23, CycG, Diap1, pim, pck,
Oseg2, DAAM, kay, Ero1L, sens, arr, osa, Rbf, nkd, amos, pan, ovo, hb, sc, hry, RhoGEF2, Kap-alpha3, Tl, sim, raw, Ced-12, Fs(2)Ket

Identifier: FBbt:00004993
Parent terms: is a cuboidal/columnar epithelium; part of integumentary system
Child terms with annotated genes: epidermoblast (1); oenocyte (20); embryonic epidermis (210); embryonic/larval epidermis (27); pupal epidermis (4); adult epidermis (8); embryonic dorsal epidermis (69); dorsal pouch (11); epidermal cell (120); dorsal head epidermis (1); ventral head epidermis (3)
